Transcription factor: MTERF2 (mitochondrial transcription termination factor 2)
Species: Homo sapiens
Database: ChEA3 tissue library, circulatory
Content: genes co-expressed with the factor in samples of this tissue

Co-expressed genes (300):
GRIP2, SRPK3, KATNAL2, LIN28A, NR2C1, LURAP1, MFSD1P1, AC010886.2, ZC2HC1C, DPH6, ALOX12P2, KLHDC1, DGKE, DYNLT2, ZNF227, PRTG, NUCLEOLINP1, ANKRD18EP, SNTG2, RP11-777F6.3, GABRB2, PEX5L, FAXDC2, BMS1P8, GRIP1,
RP11-329N22.2, KRTAP11-1, RP11-694O4.1, RP11-574M7.2, UGT2B11, PAX1, YY1P1, RP11-11M20.2, CTD-2349B8.1, FRG2B, GARIN2, HSPB1P1, RP3-399J4.4, RP11-113C12.2, PIGFP1, RPL12P1, GDI2P1, HMGN1P35, OR7E59P, CTD-2299E8.1, TMEM163, RSPH14, SLC7A10, RP11-64C12.3, RHBDL2,
RP11-290P14.2, MTND5P21, PPATP1, RPL7AP64, CALM2P2, BAG4, RP11-207F8.1, RNFT1P2, RP11-334A14.2, YWHAEP5, PPP1R14D, TPT1P2, CCDC162P, RP11-146F11.2, KCNRG, HSFY1, NPM1P26, CALN1, RPL5P23, RTP1, FBXO24, CTD-2651B20.4, AC005752.10, ALPP, XPOTP1,
ANKRD30BP2, SLC22A11, VIM2P, CTD-2372A4.1, CTD-2501B8.1, OR7E126P, RP11-51E20.1, GVQW1, TNFRSF17, RPL5P6, RAET1K, ABCC13, ZFAND4, ARHGAP32, ATF4P4, LA16C-3G11.7, SLC47A2, SIGLEC11, SLC22A2, ZNF391, PBOV1, C9orf153, LRRIQ3, AC015688.3, ZNG1F,
BNIPL, MYADML, DCAF16, FOXL2NB, RD3, PMCHL2, DCUN1D4, GOLGA6L1, GRIA4, PCDHGA8, TTC21A, SAR1B, MRPS31P5, CHRNG, ACTL11P, TPI1P1, OR13I1P, ARK2N, KHDC4, RAET1E, KIAA1210, BSPRY, SIAH3, ZNF169, TMEM71,
TMEM168, MAS1, CAMKMT, NDUFB9P3, RPS10P21, METTL8, SNRPCP17, RP3-468K18.6, SEMA6A, RP11-61N20.3, ANXA13, ZNF540, TRAV32, CRX, DR1, SLC30A8, FNBP1P1, LAMC3, CNGB1, ABI2, SPATA21, MLANA, CARF, CYP4F3, CIPC,
ZNF487, RP11-809N15.3, SCAI, ZNF717, RP11-123C21.2, MRO, ACP6, OMG, ZNF493, RP11-313E19.1, PROM1, TRAV26-2, ANK3, FNIP1, ESR2, CCDC38, PRORY, UBAP1L, AC006466.5, ADAM5, ST8SIA5, RPP14, ADAT2, RILPL1, PIPOX,
IGHV3-19, RP11-177B4.1, HNRNPCP1, OR10J2P, TSPOAP1, TAS2R30, ZC3H11B, PATL2, DMAC2L, GOLGA8R, ALDH5A1, C16orf89, PCMTD2, SLC25A27, SNRNP48, AC093698.1, PCMTD1, RP4-635E18.9, ZNF789, SALL3, RPL32P3, RP11-404K5.3, TRPV1, RP11-1081K18.1, FAM3B,
MRLN, NLRP11, IGHV1-17, IGHV3-22, IGKV1D-35, IGKV2-18, MTCO1P44, PMCHL1, RC3H1, ABHD18, RADIL, TRAV8-1, DNAH17, ATP1B2, NEB, NCCRP1, ANKRD55, PLA2G4B, SAXO6, RPL9P18, GALNT13, TRAV8-7, ZNF345, IYD, GRIK1,
FGF12, CTCFL, BCKDHB, SLC25A40, TRMT9B, PTPDC1, SYT2, ST6GAL2, FBXL20, ZNF677, CBR4, PLEKHH1, USH2A, NBR2, AC105339.1, POM121B, LUC7L3, PROX1, PELI2, HMGN1P10, DAQB-143M3.10, ZNF568, SMAD9, RNF223, GOLGA6L7,
ZBED5, SCUBE2, RNF152, HSFY7P, HSFY8P, ZCCHC7, OFD1P9Y, PTGR3, SYNJ2BP, ZNF208, NIM1K, FAM182B, MASP2, RP11-362F19.2, MTND6P25, ZNF566, RP11-835E18.4, ZNF224, RBM6, MBTD1, L3MBTL4, PSMD10P2, FMO1, SIKE1, RP11-60E8.3,
CTD-2026D20.3, RP5-1063M23.3, JMJD7-PLA2G4B, AC074141.3, ASCC1, TRDJ4, NFATC3, SH3BP2, PTBP2, ZNF266, SYT17, DENND5B, LYRM9, ABRAXAS1, SORT1, GTF2IRD2, PAQR5, ZNF606, RYR3, KIAA1143, ZNF546, EPM2AIP1, ZNF660, EIF2S3B, ZNF716
